Disease: Alzheimer's disease 9
Species: Rattus norvegicus
Database: Rat Genome Database disease ontology annotations
Description: An Alzheimer's disease that has material basis in heterozygous mutation in the ABCA7 gene on chromosome 19p13.3.
Identifier: DOID:0111364
Synonyms: ABCA7-related condition; AD9; Alzheimer's disease 9, late onset; Alzheimer disease 9; Alzheimer disease 9, late-onset
Parent terms: is a autosomal dominant disease; is a Alzheimer's disease
Evidence codes: ISO sequence orthology

Genes annotated directly (2):
- Abca7 (ATP binding cassette subfamily A member 7): ISO from CTD; ISO from ClinVar PMID:25741868 | susceptibility, ISO from OMIM
- Sorl1 (sortilin related receptor 1): ISO from ClinVar PMID:28789839
